# NKX25

Organism: Homo sapiens
Source: ChEA3, GTEx co-expression library
Content: the 300 genes whose expression follows the factor's most closely across GTEx samples

Co-expressed genes (300):
TNNT2, MYBPC3, TNNI3, NAV2-AS2, FABP3, LINC02517, SCN5A, LINC00881, RD3L, DAND5, PXDNL, TECRL, NEBL, MYOZ2, POPDC2, TNNI3K, NPY6RP, RYR2, LRRC10, HSPB3, SLC4A3, LINC02502, ITGB1BP2, NDUFAB1, FITM2,
HRC, LINC01460, CASQ2, NTMT2, ACTC1, SLC25A4, NMRK2, NDUFA1, HSPB7, FHOD3, GJA3, LINC01954, UQCRB, PKP2, CORIN, CISTR, MYH7B, ATP5PO, ADPRHL1, EIF1B, CSRP3, MYLK3, SLC41A1, COX7B, ATP5PF,
CCDC141, NALF2, LDB3, CKMT2, MYOM2, IGSF5, RNF207, CRIP2, ATP5MC3, COX6B1, NDUFA8, HHATL, NDUFS6, CDH2, TBX5, ATP5MC1, SLC8A1, CHCHD10, TBX20, FHL2, ARMH3, RBM20, COX7A1, NDUFB1, MDH1,
C14orf180, PDHA1, COX5A, LINC01186, UQCRH, ATP5PD, TENM2, NDUFA13, FGF12, TCAP, ATP5MG, MYL3, SDHA, CPT1B, COX5B, PLN, ANKRD1, MSRB2, MAPKAPK3, MLYCD, UQCC2, LAPTM4B, NDUFA6, TMEM182, ATP5F1C,
S100A1, PLA2G5, UQCR11, CSDC2, ALPK2, NDUFA12, COX7C, MPC1, KLHL7, PDE1C, SMPX, ATP5ME, MFN2, KLHL31, NDUFB3, LINC01880, EXOG, PTDSS1, SGCG, CYCS, MYL7, NDUFA11, NDUFC1, UQCRC1, UQCRQ,
ADRB1, DMAC2, PAM, LSMEM2, IDI2-AS1, MTUS2, BCO2, NDUFS5, MYH6, NDUFV1, NDUFB6, NDUFB2, TIMM21, MT1HL1, COXFA4, SRL, GOT1, NDUFB4, DECR1, MTIF3, COX6C, GATA4, CYC1, DCUN1D2, RBPMS2,
COX6A2, ATP5F1A, MYL4, KGD4, ATP5MK, COX4I1, CYP2J2, FBXO40, NDUFS8, PPP2R3B, SYNPO2L, PLCXD3, SLC25A11, TNNC1, NRTN, ATP5F1B, PPM1K, LINC01128, NDUFB10, ECSIT, ATP5MF, CDIN1, NDUFB7, MIR4432HG, HCN4,
RABGAP1L, GATB, RILPL1, ATP5PB, ADAMTS7, DOK7, ATP5MJ, DSCAS, LINC01844, SMYD2, SLC25A3, ATP2A2, MCRS1, DIRAS1, OGDH, DDO, CRYAB, TIMMDC1, CACNA1C-IT2, HADHB, LINC01545, NDUFB5, TIMM8B, COQ10A, DGLUCY,
PRADC1, SBK2, UQCRC2, SSTR5, USP28, NDUFV3, MPP3, TCF24, NES, SMIM30, COX8A, NUDT8, BZW2, FGF18, SRGAP3-AS4, UQCR10, MYOM1, GALNT16, B3GALT2, LINC01505, MRPL12, KRABD3, MRPS23, UQCRHL, NDUFA9,
OXCT1, NDUFA10, TPM1, HACD1, MYBPHL, PLPP7, TRIM55, MGST3, LIN9, PPP1R1C, ACTN2, IDH3B, FITM1, NDUFA3, NOAZFP, IMMT, ETFDH, TMEM126A, ACO2, MB, GOT2, WNK2, TMEM178B, PRKACA, LRRC53,
PRKAG2, ECH1, FAM78A, OVAAL, NNT, SDHB, FH, ATP5F1D, PPIL1, COX14, SUCLG1, MYL12A, KCNIP2, CIB2, MAPKAPK2, COQ9, EIF3K, LMOD2, LDHB, MICOS13, MYOM3, PTP4A3, AIFM1, PDLIM5, ASAH1,
MRPS7, FUNDC2, IDH3A, MRPL41, SSTR5-AS1, PCARE, PPP1R3G, UQCRFS1, PEBP4, UNC45B, CS, HSPB2, AK1, ST3GAL6-AS1, DHRS7C, SNRPC, MICOS10, COX17, ETFB, LINC00501, NDUFS1, DMAC1, LARGE1, KRABD2, COMMD1
